Ghosal hematodiaphyseal syndrome
Rattus norvegicus, Rat Genome Database disease ontology annotations

A syndrome characterized by increased bone density with predominant diaphyseal involvement and aregenerative corticosteroid-sensitive anemia that has material basis in homozygous or compound heterozygous mutation in TBXAS1 on chromosome 7q34.

Identifier: DOID:0112251
Synonyms: diaphyseal dysplasia-anemia syndrome; GHDD; Ghosal Hematodiaphyseal Dysplasia; Ghosal Syndrome; TBXAS1-RELATED CONDITION
Parent terms: is a autosomal recessive disease; is a syndrome; is a osteochondrodysplasia; is a Refractory Anemia
Evidence codes: ISO sequence orthology

Genes annotated directly (1):
- Tbxas1 (thromboxane A synthase 1): ISO from OMIM; ISO from CTD PMID:18264100; ISO from ClinVar PMID:22735388
